negative regulation of cellular response to oxidative stress
Rattus norvegicus, Gene Ontology annotations

Any process that stops, prevents or reduces the frequency, rate or extent of cellular response to oxidative stress.

Identifier: GO:1900408
Synonyms: down regulation of cellular response to oxidative stress; down-regulation of cellular response to oxidative stress; downregulation of cellular response to oxidative stress
Parent terms: is a negative regulation of cellular process; is a regulation of cellular response to oxidative stress; is a negative regulation of response to oxidative stress
Regulates: negatively regulates cellular response to oxidative stress
Aspect: biological process
Evidence codes: IDA direct assay; IGI genetic interaction; IMP mutant phenotype; ISO sequence orthology

Genes annotated directly (5):
- Tsc1 (TSC complex subunit 1): involved in, IMP PMID:23435171
- Rnf146 (ring finger protein 146): involved in, IMP PMID:24842055
- Hspb1 (heat shock protein family B (small) member 1): involved in, IMP PMID:11522747
- Reg3b (regenerating family member 3 beta): involved in, IDA PMID:21643999
- Mir132 (microRNA 132): involved in, IGI with RNAcentral:URS0000028BB8_10116 PMID:29207094; IGI with RNAcentral:URS00006054DA_10116 PMID:29207094

Genes annotated directly: acts upstream of or within, ISO (6):
Scly Tbc1d24 Tldc2 Oxr1 Ncoa7 Meak7
